HOXD4 (homeobox D4)
Homo sapiens, ChEA3 tissue library, heart

Content: genes co-expressed with the factor in samples of this tissue

Co-expressed genes (300):
HOXD9, SLC12A1, PKHD1, ELF5, PAX2, HOXD10, SLC5A8, CCDC198, PCDH15, CLDN8, PTPRO, DACH2, CDH7, HOXB9, FAT2, LRRIQ1, KCNJ1, RXFP2, SIM1, KCNJ16, TSBP1, SLC34A1, TFCP2L1, FUT9, RPL35AP31,
BMP3, CASR, ARMC3, SLC17A1, AC009336.19, SLC13A1, CLDN16, RP11-577N1.2, CLEC18B, KCNJ15, RPL21P109, HOXD3, AXDND1, HOXA5, DCHS2, NKAIN3, TMEM72, CFAP43, FBXL21P, NOTCH2, HAO2, VAV3, RP13-644M16.5, PIK3C2G, HNF4G,
FMN1, HOXC4, BTNL2, ATP6V0A4, DNAH7, CDH16, OLFM3, HOXA2, GPC5, SPAG17, PAX8, POU3F3, CHRNA7, DPP6, SEMA3D, CUBN, RP11-261B23.2, CLEC18A, AC005588.2, HOXD8, USP17L2, FAT1, ROBO2, ADGRG2, POU3F4,
TINAG, ADAMTS16, LHFPL3, DACH1, HOXC5, DNAH6, ATRNL1, SULT1C3, IFNK, RPL17P19, NEBL, WT1, FAT3, MECOM, BHMT, FREM1, HNRNPH1, UGT8, PTPRQ, AC004945.1, FRMD1, SYTL2, TXNP6, KIAA1210, TSGA10,
OCA2, MST1L, SCIN, USP17L11, GRM7, ZNF492, NUP58P1, AP000866.1, RP11-86K22.1, DDX17, TAS2R3, REN, NTRK2, RP5-862P8.2, DCC, EMX2, FAM133CP, ZNF663P, SACK1A, GFRA1, DNAH12, CCDC14, GEMIN8P3, EYA1, OPCML,
ELAVL4, LRRC19, PDZRN4, C1QTNF3, PROM2, HOXC9, NDST3, SETBP1, PRDX3P3, BMPR1B, CBLN4, HEPHL1, NBPF10, SPEF2, ZNF99, PCDH18, NPHS1, SLC3A1, ZNF726, TMPRSS4, NRG3, SLC38A4, UNC5C, HGD, PEG3,
NEXMIF, RP11-183E9.2, TMEM169, USP17L7, TCP11X2, SLC26A7, TDRD5, ZNF300, PRSS37, COBLL1, HOXB6, AC026348.1, AGXT2, DNAH5, MTMR7, HOXC11, RTKN2, MEST, DYNC2H1, TIA1, ZNF736, RP11-173G21.1, HOXB3, TAS2R4, TMPO,
ZNF594, RFX3, RP11-744O11.2, ANKDD1B, SYNE2, HOXD11, RPL21P32, CA10, AKIRIN1P1, MAGI2, TRPM3, MNS1, LRRC4C, NRIP1, NXF2B, TCP11X1, FRAS1, DNAH14, HYDIN2, DNAH8, ZNF37BP, WASF1P1, FAT4, NPAS3, IPCEF1,
MTRNR2L11, HOOK1, MATR3, LRP6, HTR2B, CENPF, PRLR, HNRNPA1P2, MBNL3, RP11-203P23.2, CCSER1, LRATD1, AC006355.3, PHACTR2P1, GPC3, HYDIN, KIF12, KLHDC7A, RP11-351I21.7, AC109631.1, HTR1F, ZNF84, UTRN, HOXA9, ANKRD36,
NOXRED1, CNKSR3, USP17L22, NOTCH2NLA, SH3YL1, ADGRV1, CRYBG1, RP11-144O23.8, RP11-195E2.1, ADAMTS20, ETNK1, SFPQ, LRFN5, MBD5, CSMD3, ALDH1A1, SHANK2, A1CF, SLC16A10, RP4-633I8.3, OTUD3, MDH1B, PPP1R9A, PARD3B, N4BP2,
HOXA10, RP11-780M14.1, IMPDH1P11, XPO1, HINT2P1, PAPPA2, PYGO1, FCRL5, WASH5P, ZNF354C, TTC29, TMCC3, GLYAT, WDR17, ZNF648, DNER, ARHGAP20, USP17L24, USP17L25, USP17L26, SOSTDC1, CYS1, RAB11FIP2, TNC, DICER1,
LMX1B, EFHC1, TFEC, ZBTB7C, ZNF43, AC091813.2, MIB1, UGT3A1, MTND1P32, TOP2A, DEFB1, NR2F1, BCL2, RUFY3, HMGB1, TCF12, PRKDC, SLC15A1, SMAD2, ZFP62, ZBP1, CTNNB1, HNRNPR, HMGA2, CPSF6
